# PMC9547805-401 2022 2497 MOESM6 ESM.xlsx-KIT IN-Unnamed 0 KIT

Organism: Homo sapiens
Source: Enrichr library Rummagene kinases
Set type: gene sets mined from supplementary tables of open-access papers
Resource: https://rummagene.com/

Genes (132):
- ACTB (actin beta)
- ACTG1 (actin gamma 1)
- ADCY8 (adenylate cyclase 8)
- ADGRL2 (adhesion G protein-coupled receptor L2)
- APLP1 (amyloid beta precursor like protein 1)
- APOO (apolipoprotein O)
- ARL6IP5 (ARF like GTPase 6 interacting protein 5)
- ATP1B1 (ATPase Na+/K+ transporting subunit beta 1)
- ATP5F1E (ATP synthase F1 subunit epsilon)
- ATP5F1EP2 (ATP synthase F1 subunit epsilon pseudogene 2)
- B2M (beta-2-microglobulin)
- B4GAT1 (beta-1,4-glucuronyltransferase 1)
- BEX1 (brain expressed X-linked 1)
- BEX2 (brain expressed X-linked 2)
- BEX3 (brain expressed X-linked 3)
- CALM3 (calmodulin 3)
- CFL1 (cofilin 1)
- CHRDL1 (chordin like 1)
- CKB (creatine kinase B)
- CLU (clusterin)
- COX4I1 (cytochrome c oxidase subunit 4I1)
- COX7C (cytochrome c oxidase subunit 7C)
- COXFA4 (cytochrome c oxidase associated subunit FA4)
- CTNNA2 (catenin alpha 2)
- DDX24 (DEAD-box helicase 24)
- DGKB (diacylglycerol kinase beta)
- DSTN (destrin, actin depolymerizing factor)
- DYNLL1 (dynein light chain LC8-type 1)
- EEF1A1 (eukaryotic translation elongation factor 1 alpha 1)
- EEF1A1P5 (eukaryotic translation elongation factor 1 alpha 1 pseudogene 5)
- EID1 (EP300 interacting inhibitor of differentiation 1)
- EIF1 (eukaryotic translation initiation factor 1)
- EIF4A2 (eukaryotic translation initiation factor 4A2)
- ENO2 (enolase 2)
- ENOX1 (ecto-NOX disulfide-thiol exchanger 1)
- FAIM2 (Fas apoptotic inhibitory molecule 2)
- FTH1 (ferritin heavy chain 1)
- FTL (ferritin light chain)
- GAD1 (glutamate decarboxylase 1)
- GAPDH (glyceraldehyde-3-phosphate dehydrogenase)
- GNAS (GNAS complex locus)
- GRM8 (glutamate metabotropic receptor 8)
- HINT1 (histidine triad nucleotide binding protein 1)
- HPCAL4 (hippocalcin like 4)
- HSP90AA1 (heat shock protein 90 alpha family class A member 1)
- HSP90AA4P (heat shock protein 90 alpha family class A member 4, pseudogene)
- HSP90AB1 (heat shock protein 90 alpha family class B member 1)
- HSP90AB3P (heat shock protein 90 alpha family class B member 3, pseudogene)
- ID2 (inhibitor of DNA binding 2)
- IDS (iduronate 2-sulfatase)
- ITM2C (integral membrane protein 2C)
- KANSL1 (KAT8 regulatory NSL complex subunit 1)
- KCNH5 (potassium voltage-gated channel subfamily H member 5)
- LAMP5 (lysosome associated membrane protein 5)
- LDHB (lactate dehydrogenase B)
- MAP1A (microtubule associated protein 1A)
- MAP1B (microtubule associated protein 1B)
- MCTP1 (multiple C2 and transmembrane domain containing 1)
- MGAT4C (MGAT4 family member C)
- MTCH1 (mitochondrial carrier 1)
- NACA (nascent polypeptide associated complex subunit alpha)
- NDRG4 (NDRG family member 4)
- NELL2 (neural EGFL like 2)
- NSF (N-ethylmaleimide sensitive factor, vesicle fusing ATPase)
- PEBP1 (phosphatidylethanolamine binding protein 1)
- PEG10 (paternally expressed 10)
- PGAM1 (phosphoglycerate mutase 1)
- PGAM4 (phosphoglycerate mutase family member 4)
- PGM2L1 (phosphoglucomutase 2 like 1)
- PHACTR1 (phosphatase and actin regulator 1)
- PKM (pyruvate kinase M1/2)
- PPIA (peptidylprolyl isomerase A)
- PSAP (prosaposin)
- PTMA (prothymosin alpha)
- PTPRN (protein tyrosine phosphatase receptor type N)
- RAB3A (RAB3A, member RAS oncogene family)
- REEP5 (receptor accessory protein 5)
- ROBO2 (roundabout guidance receptor 2)
- RPL13A (ribosomal protein L13a)
- RPL14 (ribosomal protein L14)
- RPL15 (ribosomal protein L15)
- RPL28 (ribosomal protein L28)
- RPL31 (ribosomal protein L31)
- RPL32 (ribosomal protein L32)
- RPL34 (ribosomal protein L34)
- RPL35A (ribosomal protein L35a)
- RPL36 (ribosomal protein L36)
- RPL37A (ribosomal protein L37a)
- RPL37AP8 (ribosomal protein L37a pseudogene 8)
- RPL38 (ribosomal protein L38)
- RPL6 (ribosomal protein L6)
- RPLP1 (ribosomal protein lateral stalk subunit P1)
- RPLP2 (ribosomal protein lateral stalk subunit P2)
- RPS15 (ribosomal protein S15)
- RPS19 (ribosomal protein S19)
- RPS24 (ribosomal protein S24)
- RPS25 (ribosomal protein S25)
- RPS27A (ribosomal protein S27a)
- SCG2 (secretogranin II)
- SCG3 (secretogranin III)
- SCG5 (secretogranin V)
- SEC62 (SEC62 preprotein translocation factor)
- SELENOW (selenoprotein W)
- SERINC1 (serine incorporator 1)
- SEZ6L2 (seizure related 6 homolog like 2)
- SKP1 (S-phase kinase associated protein 1)
- SLC22A17 (solute carrier family 22 member 17)
- SNAP25 (synaptosome associated protein 25)
- SNCB (synuclein beta)
- SOD1 (superoxide dismutase 1)
- SPARCL1 (SPARC like 1)
- SPOCK2 (SPARC (osteonectin), cwcv and kazal like domains proteoglycan 2)
- SRP14 (signal recognition particle 14)
- STMN1 (stathmin 1)
- STMN2 (stathmin 2)
- STMN3 (stathmin 3)
- SULT4A1 (sulfotransferase family 4A member 1)
- SYN1 (synapsin I)
- TAGLN3 (transgelin 3)
- THY1 (Thy-1 cell surface antigen)
- TMA7 (translation machinery associated 7 homolog)
- TMA7B (translation machinery associated 7 homolog B)
- TMSB10 (thymosin beta 10)
- TMSB4X (thymosin beta 4 X-linked)
- TUBA1A (tubulin alpha 1a)
- TUBA1B (tubulin alpha 1b)
- TUBB2A (tubulin beta 2A class IIa)
- UBB (ubiquitin B)
- UBC (ubiquitin C)
- UCHL1 (ubiquitin C-terminal hydrolase L1)
- YWHAB (tyrosine 3-monooxygenase/tryptophan 5-monooxygenase activation protein beta)
- YWHAG (tyrosine 3-monooxygenase/tryptophan 5-monooxygenase activation protein gamma)

Study: PMC9547805
